GO term: negative regulation of crystal cell differentiation
Species: Drosophila melanogaster
Database: Gene Ontology annotations
Description: Any process that stops, prevents, or reduces the frequency, rate or extent of crystal cell differentiation.
Identifier: GO:0042690
Synonyms: down regulation of crystal cell differentiation; down-regulation of crystal cell differentiation; downregulation of crystal cell differentiation
Parent terms: is a regulation of crystal cell differentiation; is a negative regulation of hemocyte differentiation
Regulates: negatively regulates crystal cell differentiation
Aspect: biological process
Evidence codes: IMP mutant phenotype; TAS traceable author statement

Genes annotated directly (7):
- bnl (branchless): involved in, IMP PMID:33395389
- btl (breathless): involved in, IMP PMID:33395389
- gcm (glial cells missing): involved in, IMP PMID:16176949
- gcm2 (gcm2): involved in, IMP PMID:16176949
- Pten (Phosphatase and tensin homolog): involved in, IMP PMID:22510984
- sl (small wing): involved in, IMP PMID:33395389
- srp (serpent): involved in, TAS PMID:12732186
